Set: PMC7733475-41525 2020 159 MOESM9 ESM.xlsx-IR1 CNA cancer-Supplementary Data 8 Mutations And CNAs Associated With IR Clusters INSR
Species: Homo sapiens
Database: Enrichr library Rummagene kinases
Study: PMC7733475
Set type: gene sets mined from supplementary tables of open-access papers
Resource: https://rummagene.com/

Genes (319):
ACVR1, ACVR2A, AFF4, AKT2, AMER1, ANKRD11, APOBEC3B, APOBEC3D, APOBEC3F, APOBEC3G, APOBEC3H, AR, ARAF, ARHGAP26, ARHGEF10, ARHGEF10L, ARHGEF28, ARID4A, ATP1A1, ATP2B3, ATP6V1B2, AURKA, AXL, BARD1, BAX,
BBC3, BCL2, BCL2L12, BCL3, BCOR, BCR, BLM, BMPR1A, BRAF, BRCA1, BRIP1, BUB1B, CAMTA1, CARD11, CASP8, CASP9, CBFA2T3, CBLC, CCNB3, CCND2, CCND3, CCNE1, CCR4, CD28, CD74,
CD79A, CDC42, CDH17, CDK12, CDK4, CDK6, CDKN1B, CDKN2A, CDKN2B, CEBPA, CHD2, CHD4, CIC, CNOT3, CPEB3, CRBN, CREB1, CRLF2, CSF1R, CSMD3, CTLA4, CTNNB1, CTNND2, CUL3, CUX1,
CXCR4, CYSLTR2, DAXX, DDIT3, DDX3X, DUSP4, EBF1, ECT2L, EGR1, EIF3E, EP300, ERBB2, ERBB3, ERBB4, ERCC2, ERCC5, ERF, ERRFI1, ESCO2, ETNK1, ETV1, ETV4, ETV6, EWSR1, EXT1,
FANCA, FANCD2, FANCG, FAS, FBLN2, FEN1, FES, FGFR1, FGFR2, FGFR3, FGFR4, FLT1, FLT4, FOXP1, FURIN, GATA1, GATA3, GLI1, GNA12, GNAQ, GNAS, GNB1, GPC3, GPC5, GRM3,
H1-4, H3C13, H3C14, H3C15, HEY1, HMGA1, HMGA2, HNRNPA2B1, HOXA11, HOXA13, HOXA9, ID3, IDH1, IDH2, IGF1R, IKZF3, IL3, INSR, IRF1, IRF8, IRS2, KAT6B, KDM5A, KDM5C, KDM6A,
KLF5, KLF6, KMT2B, KMT2C, KNL1, KRAS, KSR2, LARP4B, LPP, LRIG3, LRP1B, LTB, LYN, MACC1, MALT1, MAP3K14, MAPK1, MDM2, MECOM, MGA, MGAM, MGMT, MITF, MLF1, MLH1,
MOB3B, MRTFA, MTAP, MTCP1, MTOR, MUC16, MYB, MYD88, MYH9, N4BP2, NAB2, NBN, NCOA2, NDRG1, NF2, NFATC2, NFKB2, NFKBIE, NOTCH2, NOTCH4, NPM1, NSD1, NSD2, NSD3, NT5C2,
NTRK3, PABPC1, PABPC3, PATZ1, PAX3, PAX5, PDGFB, PDGFRB, PHF6, PIGA, PIK3CA, PIK3CD, PIK3CG, PLAG1, PMAIP1, PMS2, POLD1, POLG, POU5F1, POU5F1B, PPARG, PPM1D, PPP2R1A, PRDM16, PRDM2,
PREX2, PRKCI, PTEN, PTK6, PTPN1, PTPN2, PTPN6, PTPRB, PTPRD, RAC1, RAC2, RAD21, RAD50, RAD51, RAD51D, RAF1, RAP1GDS1, RARA, RB1, RBM10, RECQL, RECQL4, RHEB, RHOH, ROBO2,
RPL22, RRAS, RRAS2, RSPO2, RSPO3, RTEL1, RUNX1T1, SALL4, SDHAF2, SDHB, SETBP1, SETDB2, SF3B1, SHOC2, SKI, SLFN11, SLFN13, SMAD2, SMAD4, SMARCA4, SMC1A, SMC3, SOX17, SOX2, SOX21,
SPEN, SS18, SSX1, SSX2, SSX2B, SSX3, SSX4, SSX4B, SSX5, SSX6P, SSX7, SSX8P, SSX9P, STAT6, SUFU, SUZ12, TAF15, TBL1XR1, TCF7L2, TENT5C, TFE3, TFEB, TGFBR1, TGFBR2, TLX1,
TLX3, TNFAIP3, TNFRSF14, TRIM27, TRRAP, UBR5, VEGFA, VHL, WAS, WHR1, WIF1, WRN, WWTR1, XPC, XRCC2, YES1, ZNF521, ZRSR2, ZRSR2P1
